Organism: Homo sapiens
Source: Rat Genome Database Pathway Ontology annotations
Evidence codes: EXP inferred from experiment; IMP mutant phenotype; ISO sequence orthology; TAS traceable author statement

Genes annotated directly (25):
- RBX1 (ring-box 1): TAS PMID:21135871
- SKP1 (S-phase kinase associated protein 1): TAS PMID:21135871
- TAB1 (TGF-beta activated kinase 1 (MAP3K7) binding protein 1): TAS PMID:21135871
- TAB2 (TGF-beta activated kinase 1 (MAP3K7) binding protein 2): TAS PMID:21135871
- IKBKG: EXP from PID; TAS PMID:18267068
- RBCK1 (RANBP2-type and C3HC4-type zinc finger containing 1): TAS PMID:23085193
- TAB3 (TGF-beta activated kinase 1 (MAP3K7) binding protein 3): TAS PMID:21135871
- SHARPIN (SHANK associated RH domain interactor): TAS PMID:23085193
- MAP3K14 (mitogen-activated protein kinase kinase kinase 14): EXP from PID; TAS PMID:18267068
- NFKB2: EXP from PID; TAS PMID:18267068
- BTRC (beta-transducin repeat containing E3 ubiquitin protein ligase): TAS PMID:21135871
- CYLD (CYLD lysine 63 deubiquitinase): EXP from PID; TAS PMID:21119682; TAS PMID:23312890
- CUL1 (cullin 1): TAS PMID:21135871
- NFKBIE (NFKB inhibitor epsilon): TAS PMID:18267068
- NFKBIA (NFKB inhibitor alpha): EXP from PID; TAS PMID:18267068
- NFKB1: EXP from PID; TAS PMID:18267068; ISO PMID:23975431
- RELB (RELB proto-oncogene, NF-kB subunit): EXP from PID; TAS PMID:18267068
- RNF31 (ring finger protein 31): TAS PMID:23085193
- CHUK: EXP from PID; TAS PMID:18267068
- RELA (RELA proto-oncogene, NF-kB subunit): EXP from PID; TAS PMID:18267068
- MAP3K7 (mitogen-activated protein kinase kinase kinase 7): IMP PMID:30854566; TAS PMID:21135871
- REL (REL proto-oncogene, NF-kB subunit): EXP from PID; TAS PMID:18267068
- IRF1 (interferon regulatory factor 1): ISO PMID:15141302
- IKBKB: EXP from PID; TAS PMID:18267068
- NFKBIB (NFKB inhibitor beta): TAS PMID:18267068

Genes annotated directly: EXP from PID (27):
- CSNK2B (casein kinase 2 beta)
- SYK (spleen associated tyrosine kinase)
- TNFAIP3 (TNF alpha induced protein 3)
- NOD2 (nucleotide binding oligomerization domain containing 2)
- UBE2D3 (ubiquitin conjugating enzyme E2 D3)
- LCK (LCK proto-oncogene, Src family tyrosine kinase)
- RIPK2 (receptor interacting serine/threonine kinase 2)
- TNF (tumor necrosis factor)
- RAN (RAN, member RAS oncogene family)
- SSPOP (SCO-spondin, pseudogene)
- MALT1 (MALT1 paracaspase)
- TRAF6 (TNF receptor associated factor 6)
- SRC (SRC proto-oncogene, non-receptor tyrosine kinase)
- PIK3CA (phosphatidylinositol-4,5-bisphosphate 3-kinase catalytic subunit alpha)
- ARRB2 (arrestin beta 2)
- MAPK14 (mitogen-activated protein kinase 14)
- TNFRSF1A (TNF receptor superfamily member 1A)
- CSNK2A2 (casein kinase 2 alpha 2)
- ERC1 (ELKS/RAB6-interacting/CAST family member 1)
- ATM (ATM serine/threonine kinase)
- PIK3R1 (phosphoinositide-3-kinase regulatory subunit 1)
- BIRC2 (baculoviral IAP repeat containing 2)
- BCL3 (BCL3 transcription coactivator)
- PRKCA (protein kinase C alpha)
- BCL10 (BCL10 immune signaling adaptor)
- XPO1 (exportin 1)
- CSNK2A1 (casein kinase 2 alpha 1)

Pathway: nuclear factor kappa B signaling pathway
NF-kB signaling plays an essential role in the mammalian immune system. The classical/canonical pathway, downstream but not exclusively of tumor necrosis factor/receptor 1 signaling, is regarded as a paradigm of NF-kB signaling. The classical and the non-classical pathway downstream of a subset of Tnf receptor superfamily, share similar sets of core components, albeit in distinct ways. Collectively they regulate the expression of a vast array of genes.
Identifier: PW:0000499
Parent terms: is a transcription factor mediated signaling pathway; is a signaling pathway pertinent to immunity; is a transcription pathway via transcription factor mediated signaling
